Relations of Homo sapiens CDKN3 in curated interaction databases, through Pathway Commons

CDKN3 interacts with AARS1 (BioGRID) [PMID 28675297]; ARHGEF28 (BioGRID) [PMID 27432908]; ARK2N (BioGRID) [PMID 33961781]; ATXN10 (BioGRID) [PMID 28675297]; BAG6 (BioGRID) [PMID 27432908]; BAIAP2L1 (BioGRID) [PMID 33961781]; BMI1 (BioGRID) [PMID 26468281]; BRCA1 (BioGRID) [PMID 33961781]; CD47 (BioGRID) [PMID 33961781]; CDC25A (HPRD) [PMID 9989807]; CDC42BPB (BioGRID) [PMID 24704824]; CDK1 (IntAct/DIP/BioGRID/HPRD) [PMID 8127873, 8242750, 24218572, 26186194, 28675297]; CDK2 (BIND/IntAct/DIP/BioGRID/HPRD) [PMID 8127873, 8242750, 8242751, 9840943, 11463386, 11781350 and 7 more]; CDK3 (IntAct/DIP/HPRD) [PMID 8242750, 24218572]; CEBPA (HPRD) [PMID 11684017]; CLPB (BioGRID) [PMID 27432908]; CST8 (BioGRID) [PMID 33961781]; DIS3L (BioGRID) [PMID 27432908]; DLAT (BioGRID) [PMID 27432908]; GOPC (BioGRID) [PMID 27432908]; HAX1 (BioGRID) [PMID 27432908]; HDHD5 (BioGRID) [PMID 27432908]; HLCS (IntAct/BioGRID) [PMID 28330616]; HRNR (IntAct/BioGRID) [PMID 28330616]; HSPA9 (IntAct/BioGRID) [PMID 30021884].
CDKN3 interacts with IPO4 (BioGRID) [PMID 28675297]; JMY (BioGRID) [PMID 33961781]; MS4A3 (BioGRID/HPRD) [PMID 11781350]; MSH6 (BioGRID) [PMID 28675297]; NAP1L4 (BioGRID) [PMID 27432908]; NCOA3 (BioGRID) [PMID 21577200]; NOL11 (BioGRID) [PMID 33961781]; PFKP (BioGRID) [PMID 28675297]; PPP1R12A (BioGRID) [PMID 24704824]; PPP2R2D (IntAct/BioGRID) [PMID 28330616]; PSMC1 (BioGRID) [PMID 28675297]; PSMC3 (BioGRID) [PMID 28675297]; PSMC4 (BioGRID) [PMID 28675297]; PSMC6 (BioGRID) [PMID 28675297]; PSMD12 (BioGRID) [PMID 28675297]; PTPN5 (IntAct/BioGRID) [PMID 28330616]; R3HCC1L (BioGRID) [PMID 33961781]; RAD23A (BioGRID) [PMID 27432908]; RAD23B (BioGRID) [PMID 27432908]; RMND5A (BioGRID) [PMID 29911972]; ROCK1 (BioGRID) [PMID 24704824]; ROCK2 (BioGRID) [PMID 24704824]; RTL10 (BioGRID) [PMID 33961781]; SEC63 (BioGRID) [PMID 27432908]; STMN1 (IntAct/BioGRID) [PMID 28330616].
CDKN3 interacts with TP53BP1 (BioGRID) [PMID 33961781]; UNC45A (BioGRID) [PMID 28675297]; WWC1 (BioGRID) [PMID 33961781]; XRCC4 (BioGRID) [PMID 33961781].